Mitotic G1 phase and G1 S transition
Rattus norvegicus, Reactome, Enrichment Map gene sets

Identifier: 10183697
Note: members projected from human orthologs

Genes (121):
Abl1 Adrm1 Akt1 Akt2 Akt3 Cables1 Ccna1 Ccna2 Ccnd1 Ccnd2 Ccnd3 Ccne1 Ccne2 Ccnh Cdc25a Cdc6 Cdc7 Cdk2 Cdk4 Cdk6 Cdk7 Cdkn1a Cdkn1b Cdkn1c Cdkn2b
Cdkn2d Cdt1 Cks1b Cul1 Dbf4 Dyrk1a E2f1 E2f2 E2f3 E2f4 E2f5 Gmnn Hdac1 Jak2 Lin37 Lin52 Lin54 Lin9 Lyn Mcm10 Mcm2 Mcm3 Mcm4 Mcm5 Mcm7
Mcm8 Mnat1 Orc1 Orc2 Orc3 Orc4 Orc5 Orc6 Pola1 Pola2 Pole Pole2 Pole3 Pole4 Ppp2ca Ppp2cb Ppp2r1a Ppp2r1b Ppp2r2a Ppp2r3b Prim1 Prim2 Psma1 Psma2 Psma3
Psma4 Psma5 Psma6 Psma7 Psmb1 Psmb2 Psmb3 Psmb4 Psmb5 Psmb6 Psmb6l1 Psmb7 Psmc1 Psmc2 Psmc3 Psmc4 Psmc5 Psmc6 Psmd1 Psmd11 Psmd12 Psmd13 Psmd14 Psmd2 Psmd3
Psmd6 Psmd7 Psmd8 Ptk6 Rb1 Rbbp7 Rbl1 Rbl2 Rpa1 Rpa2 Rpa3 Rps27a Skp1 Skp2 Src Tfdp1 Tfdp2 Ubb Ubbl1 Ubc Wee1
